# TG(20:4(5Z,8Z,11Z,14Z)/o-18:0/22:6(4Z,7Z,10Z,13Z,16Z,19Z))

Organism: Homo sapiens
Source: Harmonizome dataset HMDB Metabolites of Enzymes
Set type: metabolite
Association: protein-metabolite associations by manual literature curation
Measurement: association by literature curation

Genes (34):
- APOA1 (apolipoprotein A1)
- APOA4 (apolipoprotein A4)
- APOA5 (apolipoprotein A5)
- APOB (apolipoprotein B)
- APOC3 (apolipoprotein C3)
- APOE (apolipoprotein E)
- CD36 (CD36 molecule (CD36 blood group))
- CEL (carboxyl ester lipase)
- CES1 (carboxylesterase 1)
- CETP (cholesteryl ester transfer protein)
- CPT1A (carnitine palmitoyltransferase 1A)
- CPT1B (carnitine palmitoyltransferase 1B)
- CPT2 (carnitine palmitoyltransferase 2)
- DGAT1 (diacylglycerol O-acyltransferase 1)
- DGAT2 (diacylglycerol O-acyltransferase 2)
- LIPA (lipase A, lysosomal acid type)
- LIPC (lipase C, hepatic type)
- LIPE (lipase E, hormone sensitive type)
- LIPF (lipase F, gastric type)
- LIPG (lipase G, endothelial type)
- LPL (lipoprotein lipase)
- MGLL (monoglyceride lipase)
- MOGAT1 (monoacylglycerol O-acyltransferase 1)
- MOGAT2 (monoacylglycerol O-acyltransferase 2)
- MOGAT3 (monoacylglycerol O-acyltransferase 3)
- MTTP (microsomal triglyceride transfer protein)
- P4HB (prolyl 4-hydroxylase subunit beta)
- PLB1 (phospholipase B1)
- PNLIP (pancreatic lipase)
- PNLIPRP1 (pancreatic lipase related protein 1)
- PNLIPRP2 (pancreatic lipase related protein 2 (gene/pseudogene))
- PNPLA3 (patatin like domain 3, 1-acylglycerol-3-phosphate O-acyltransferase)
- PNPLA4 (patatin like domain 4, phospholipase and triacylglycerol lipase)
- SLC27A1 (solute carrier family 27 member 1)

Link: http://www.hmdb.ca/metabolites/HMDB54340
